Organism: Mus musculus
Source: Mouse Genome Informatics, Mammalian Phenotype annotations of single-gene genotypes

Genes whose perturbation gives this phenotype (1):
- Llgl2 (LLGL2 scribble cell polarity complex component): Llgl2<Gt(XS0846)Wtsi>/Llgl2<Gt(XS0846)Wtsi> PMID:21606200

Further genes annotated to more specific terms (6):
- Apela (apelin receptor early endogenous ligand)
- Tlk2 (tousled-like kinase 2 (Arabidopsis))
- Ncoa6 (nuclear receptor coactivator 6)
- Gcm1 (glial cells missing homolog 1)
- Esx1 (extraembryonic, spermatogenesis, homeobox 1)
- Synb (syncytin b)

Phenotype: abnormal placental labyrinth villi morphology
any structural anomaly of the vascularized and branched structures arising from the rodent trophoblast-derived epithelium that allow an increase its surface area for the efficient exchange of nutrients and wastes between the maternal and fetal circulation
Identifier: MP:0011522
Parent terms: is a abnormal placenta labyrinth morphology
Child terms with annotated genes: abnormal placental labyrinth villi branching morphogenesis (1); abnormal syncytiotrophoblast morphology (6)
